Organism: Homo sapiens
Source: Human Protein Atlas

Genes (180):
- ACTG2: (region enhanced, 7.8 nTPM)
- ADAM8: (region enhanced, 44.4 nTPM)
- ADGRE3: (region enhanced, 1.1 nTPM)
- ADGRG3: (region enriched, 22.7 nTPM)
- ALDH1A2: (region enhanced, 27.1 nTPM)
- ANPEP: (group enriched, 19.2 nTPM)
- AQP9: (region enhanced, 28.1 nTPM)
- ARC: (group enriched, 241.8 nTPM)
- ASIC5: (region enhanced, 1.1 nTPM)
- ASTL: (region enriched, 7.2 nTPM)
- BCL11B: (group enriched, 40.1 nTPM)
- BCL2A1: (group enriched, 71.9 nTPM)
- C2orf78: (region enriched, 1.2 nTPM)
- CABP1: (region enhanced, 514.9 nTPM)
- CAMK2A: (group enriched, 1817.1 nTPM)
- CASP5: (group enriched, 9.1 nTPM)
- CCL1: (region enhanced, 1.1 nTPM)
- CCL3: (group enriched, 2.7 nTPM)
- CD177: (region enhanced, 17.6 nTPM)
- CD300A: (region enhanced, 59.6 nTPM)
- CD300LB: (region enriched, 34.0 nTPM)
- CDRT15L2: (group enriched, 1.4 nTPM)
- CEACAM3: (region enhanced, 1.9 nTPM)
- CHAT: (region enhanced, 39.7 nTPM)
- CHGA: (group enriched, 857.5 nTPM)
- CHRM1 (cholinergic receptor muscarinic 1): (group enriched, 69.7 nTPM)
- CHRNA1: (group enriched, 27.1 nTPM)
- CLPSL1: (group enriched, 5.5 nTPM)
- CNTN3: (region enriched, 1682.2 nTPM)
- COL3A1: (group enriched, 21.6 nTPM)
- COXFA4L3: (region enhanced, 6.3 nTPM)
- CRACDL: (group enriched, 109.8 nTPM)
- CXCL3: (group enriched, 4.0 nTPM)
- CXCL5: (region enhanced, 19.2 nTPM)
- CXCL6: (group enriched, 9.7 nTPM)
- CXCL8: (region enriched, 274.2 nTPM)
- CYP7A1: (region enhanced, 1.3 nTPM)
- DDN (dendrin): (group enriched, 408.4 nTPM)
- DES: (region enhanced, 12.1 nTPM)
- DRD1: (group enriched, 12.2 nTPM)
- DUSP2: (region enriched, 93.1 nTPM)
- EGR2: (group enriched, 18.8 nTPM)
- EGR3: (region enhanced, 111.8 nTPM)
- EGR4: (group enriched, 113.4 nTPM)
- EMX1: (group enriched, 58.5 nTPM)
- ENSG00000282218: (group enriched, 1.2 nTPM)
- ENSG00000288681: (group enriched, 7.6 nTPM)
- ENSG00000289723: (region enhanced, 1.2 nTPM)
- ENSG00000289768: (group enriched, 1.8 nTPM)
- EPHB6: (group enriched, 120.2 nTPM)
- FATE1: (region enhanced, 1.0 nTPM)
- FCER2: (region enhanced, 2.8 nTPM)
- FCGR3B: (group enriched, 11.0 nTPM)
- FEZF2: (group enriched, 329.8 nTPM)
- FGF23: (group enriched, 105.3 nTPM)
- FNDC1: (group enriched, 11.9 nTPM)
- FOSB (FosB proto-oncogene, AP-1 transcription factor subunit): (region enhanced, 90.4 nTPM)
- G0S2: (region enriched, 80.3 nTPM)
- GABRE: (group enriched, 33.2 nTPM)
- HABP2: (region enhanced, 2.3 nTPM)
- HBD: (region enhanced, 5.1 nTPM)
- HCAR2: (region enriched, 12.1 nTPM)
- HCAR3: (region enriched, 10.1 nTPM)
- HDGFL1: (region enhanced, 1.5 nTPM)
- HOXC12 (homeobox C12): (region enriched, 2.4 nTPM)
- HPCA: (group enriched, 607.4 nTPM)
- HSPA6: (region enhanced, 125.6 nTPM)
- ICAM5: (group enriched, 97.2 nTPM)
- IFITM5: (region enriched, 10.9 nTPM)
- IGHJ1: (region enhanced, 3.6 nTPM)
- IGHV1-24: (group enriched, 1.3 nTPM)
- IGHV2-70: (region enhanced, 8.4 nTPM)
- IGHV3-33: (region enhanced, 6.6 nTPM)
- IGHV3-48: (group enriched, 2.7 nTPM)
- IGHV7-4-1: (region enhanced, 1.2 nTPM)
- IGKV2D-24 (immunoglobulin kappa variable 2D-24 (non-functional)): (group enriched, 1.4 nTPM)
- IGKV3D-20: (region enhanced, 1.1 nTPM)
- IGLJ3: (region enhanced, 3.1 nTPM)
- IGLJ7: (region enhanced, 6.5 nTPM)
- IGLV10-54: (group enriched, 2.0 nTPM)
- IGLV8-61: (group enriched, 3.3 nTPM)
- IHH: (region enriched, 5.0 nTPM)
- IL1R2: (region enhanced, 14.5 nTPM)
- ISLR2: (region enhanced, 87.7 nTPM)
- IZUMO3: (region enhanced, 1.2 nTPM)
- KCNH3: (group enriched, 82.6 nTPM)
- KCNH4: (group enriched, 9.7 nTPM)
- KCNS1: (region enhanced, 58.0 nTPM)
- KRT16: (group enriched, 2.6 nTPM)
- KRT17: (region enhanced, 11.6 nTPM)
- LAMB3 (laminin subunit beta 3): (region enriched, 41.8 nTPM)
- LHX2: (group enriched, 89.8 nTPM)
- LHX8 (LIM homeobox 8): (group enriched, 17.9 nTPM)
- LOC102723407: (region enhanced, 2.2 nTPM)
- LOC128031836: (group enriched, 6.4 nTPM)
- LOC128092246: (group enriched, 9.6 nTPM)
- LOC128092248: (region enriched, 5.2 nTPM)
- LRTM3: (region enhanced, 1.6 nTPM)
- LY6D: (region enhanced, 1.0 nTPM)
- LYZL4: (region enhanced, 2.6 nTPM)
- MCEMP1: (group enriched, 6.2 nTPM)
- MCOLN3: (group enriched, 8.3 nTPM)
- MEDAG: (group enriched, 2.6 nTPM)
- MEPE: (group enriched, 55.6 nTPM)
- MGAM2: (region enriched, 1.1 nTPM)
- MMP1: (region enriched, 3.0 nTPM)
- NCR1: (region enriched, 2.4 nTPM)
- NEDD8-MDP1 (NEDD8-MDP1 readthrough): (region enriched, 1.9 nTPM)
- NEUROD6: (group enriched, 22.3 nTPM)
- NEUROG3: (group enriched, 9.5 nTPM)
- NGEF: (group enriched, 233.6 nTPM)
- NGFR (nerve growth factor receptor): (region enhanced, 187.1 nTPM)
- NKX2-1: (group enriched, 13.2 nTPM)
- NLRP1 (NLR family pyrin domain containing 1): (region enriched, 68.0 nTPM)
- NLRP6: (region enriched, 8.4 nTPM)
- NPAS4: (group enriched, 115.4 nTPM)
- NPBWR2 (neuropeptides B and W receptor 2): (group enriched, 5.8 nTPM)
- NPIPB12: (region enhanced, 30.5 nTPM)
- NPTX2: (region enhanced, 280.2 nTPM)
- NTF3: (group enriched, 2.5 nTPM)
- NTNG2: (region enhanced, 149.3 nTPM)
- NTRK1: (group enriched, 23.8 nTPM)
- NTS: (group enriched, 20.0 nTPM)
- OR14I1: (group enriched, 4.7 nTPM)
- OR1L3: (region enhanced, 1.8 nTPM)
- OR51V1: (region enriched, 1.4 nTPM)
- OR52E1: (region enriched, 1.6 nTPM)
- OR52E2: (region enhanced, 1.3 nTPM)
- OR8B12 (olfactory receptor family 8 subfamily B member 12): (region enhanced, 1.2 nTPM)
- OR8B2: (region enhanced, 1.4 nTPM)
- OR8B3: (region enhanced, 1.2 nTPM)
- OR8B4: (region enhanced, 1.3 nTPM)
- OR8D2: (region enhanced, 1.6 nTPM)
- OTOL1: (region enriched, 2.0 nTPM)
- P2RX2: (group enriched, 23.1 nTPM)
- PANK4: (region enhanced, 3.7 nTPM)
- PF4: (region enhanced, 1.9 nTPM)
- PGGHG: (region enriched, 50.9 nTPM)
- PI3: (group enriched, 24.5 nTPM)
- PNLDC1: (region enhanced, 16.5 nTPM)
- PROK2: (region enriched, 30.8 nTPM)
- PYDC2: (region enhanced, 9.2 nTPM)
- RGS14: (group enriched, 147.2 nTPM)
- ROS1: (region enhanced, 7.5 nTPM)
- RTN4RL2: (group enriched, 116.1 nTPM)
- RUFY4: (group enriched, 2.9 nTPM)
- RXFP1 (relaxin family peptide receptor 1): (group enriched, 14.4 nTPM)
- S100A12: (region enhanced, 7.2 nTPM)
- S100A8: (region enhanced, 66.1 nTPM)
- S100A9: (region enhanced, 97.1 nTPM)
- SCYGR5: (region enhanced, 2.3 nTPM)
- SERPINB2: (region enhanced, 2.9 nTPM)
- SIGLEC5: (region enhanced, 9.5 nTPM)
- SLC17A8: (group enriched, 24.1 nTPM)
- SLC22A24: (region enhanced, 6.4 nTPM)
- SLC38A11 (solute carrier family 38 member 11): (group enriched, 16.5 nTPM)
- SMIM32: (region enriched, 38.0 nTPM)
- SMIM43: (region enhanced, 26.1 nTPM)
- SMYD1: (region enriched, 8.5 nTPM)
- SRP68: (group enriched, 438.2 nTPM)
- TAF11L10: (group enriched, 2.7 nTPM)
- TAF11L5: (group enriched, 2.7 nTPM)
- TBC1D3: (region enriched, 5.2 nTPM)
- TBR1: (region enhanced, 105.0 nTPM)
- TESPA1 (thymocyte expressed, positive selection associated 1): (group enriched, 117.8 nTPM)
- TEX101: (region enriched, 45.4 nTPM)
- TG: (group enriched, 3.8 nTPM)
- TKTL1: (group enriched, 8.7 nTPM)
- TLR9: (region enhanced, 10.3 nTPM)
- TMEM71: (region enriched, 20.8 nTPM)
- TNNT2: (group enriched, 17.9 nTPM)
- TRAV8-3: (region enhanced, 3.0 nTPM)
- TREM1 (triggering receptor expressed on myeloid cells 1): (region enhanced, 16.3 nTPM)
- TRIM54: (region enhanced, 11.5 nTPM)
- TULP2: (region enhanced, 6.4 nTPM)
- UCMA: (group enriched, 4.2 nTPM)
- UMODL1: (region enhanced, 4.1 nTPM)
- USP17L23: (region enhanced, 1.7 nTPM)
- VSNL1: (region enhanced, 1751.0 nTPM)
- ZFHX3 (zinc finger homeobox 3): (region enriched, 667.0 nTPM)

Gene class: Elevated expression in cerebral cortex (brain region)
